Organism: Homo sapiens
Source: miEAA, GO Annotations indirect mature

microRNAs (22):
hsa-miR-548as-3p hsa-miR-574-5p hsa-miR-616-5p hsa-miR-548ac hsa-miR-6867-5p hsa-miR-8056 hsa-miR-548d-3p hsa-miR-498-5p hsa-miR-302a-5p hsa-miR-548h-3p hsa-miR-548z hsa-miR-196a-5p hsa-miR-4320 hsa-miR-376b-5p hsa-miR-7114-5p hsa-miR-16-5p hsa-miR-376c-5p hsa-miR-548bb-3p hsa-miR-1537-5p hsa-miR-4752 hsa-miR-6818-5p hsa-miR-3691-5p

microRNA set: neuroligin clustering involved in postsynaptic membrane assembly (GO:0097118)
